# West syndrome

Organism: Drosophila melanogaster
Source: Alliance of Genome Resources disease annotations
Evidence codes: IEA electronic annotation

An infancy electroclinical syndrome that is characterized by infantile spasms, hypsarrhythmia on electroencephalogram and intellectual disability.

Associated genes (4):
- tsr (twinstar): marker via orthology, IEA based on Cfl1 (Rno)
- Gabat (gamma-aminobutyric acid transaminase): implicated via orthology, IEA based on Abat (Rno)
- waw (waclaw): implicated via orthology, IEA based on GUF1 (Sce)
- Rop (Ras opposite): implicated via orthology, IEA based on STXBP1 (Hsa)

Further genes annotated to more specific terms (2):
fz4, CG8204

Identifier: DOID:0050562
Synonyms: Cryptogenic Infantile Spasm; cryptogenic infantile spasms; Cryptogenic West Syndrome; Hypsarrhythmia; hypsarrhythmias; Infantile Spasm
Parent terms: is a infancy electroclinical syndrome; is a generalized epilepsy
Child terms with annotated genes: Norrie disease (1); PEHO syndrome (1)
